Compound: D-glutamine
Species: Homo sapiens
Database: DSigDB
Evidence: approved drug, PubChem bioassay activity

Targets (1):
- TSHR (thyroid stimulating hormone receptor): Potency 31.6228 uM
